# negative regulation of store-operated calcium entry (GO:0106128)

Organism: Homo sapiens
Source: miEAA, GO Annotations mature

microRNAs (1):
- hsa-miR-424-5p
